Organism: Canis lupus familiaris
Source: Gene Ontology annotations
Aspect: molecular function
Evidence codes: IEA electronic annotation

Genes annotated directly: enables, IEA (8):
- PGM2L1 (phosphoglucomutase 2 like 1)
- PGAM1 (phosphoglycerate mutase 1)
- PGM2 (phosphoglucomutase 2)
- PGM5 (phosphoglucomutase 5)
- BPGM (bisphosphoglycerate mutase)
- PGAM2 (phosphoglycerate mutase 2)
- PGM3 (phosphoglucomutase 3)
- PGM1 (phosphoglucomutase 1)

Further genes annotated to more specific terms (2):
PMM1 PMM2

GO term: intramolecular phosphotransferase activity
Catalysis of the transfer of a phosphate group from one position to another within a single molecule.
Identifier: GO:0016868
Synonyms: intramolecular transferase activity, phosphotransferases; phosphomutase activity; phosphotransferase activity, with regeneration of donors, apparently catalyzing intramolecular transfers
Parent terms: is a intramolecular transferase activity
Child terms with annotated genes: bisphosphoglycerate mutase activity (3); phosphoacetylglucosamine mutase activity (1); phosphoglucomutase activity (3); phosphomannomutase activity (2); phosphoglycerate mutase activity (3); phosphopentomutase activity (1)
